Compounds and their targets, DGIdb
Organism: Homo sapiens

DS-8500: GPR119 (TTD)
APD-597: GPR119 (TTD)
BMS-903452: GPR119 (TTD)
PSN821: GPR119 (TdgClinicalTrial)
MBX-2982: GPR119 (agonist; ChEMBL, GuideToPharmacology, TdgClinicalTrial)
GSK-1292263: GPR119 (agonist; ChEMBL, TTD)
FIRUGLIPEL: GPR119 (agonist; GuideToPharmacology)
COMPOUND 3A [PMID: 21444206]: GPR119 (agonist; GuideToPharmacology)
(R)-N-OLEOYLTYROSINOL: GPR119 (agonist; GuideToPharmacology)
1-STEAROYL-LYSOPHOSPHATIDYLCHOLINE: GPR119 (agonist; GuideToPharmacology)
COMPOUND 1 [PMID: 21939274]: GPR119 (agonist; GuideToPharmacology)
YH18968: GPR119 (agonist; GuideToPharmacology)
PSN632408: GPR119 (agonist; GuideToPharmacology)
OLEOYL-LYSOPHOSPHATIDYLCHOLINE: GPR119 (agonist; GuideToPharmacology)
JNJ-38431055: GPR119 (agonist; GuideToPharmacology)
COMPOUND 29A [PMID: 21444206]: GPR119 (agonist; GuideToPharmacology)
COMPOUND 42 [PMID: 22545772]: GPR119 (agonist; GuideToPharmacology)
1-PALMITOYL-LYSOPHOSPHATIDYLCHOLINE: GPR119 (agonist; GuideToPharmacology)
COMPOUND 36 [PMID: 21273063]: GPR119 (agonist; GuideToPharmacology)
COMPOUND 36J [PMID: 21536438]: GPR119 (agonist; GuideToPharmacology)
AS1907417: GPR119 (agonist; GuideToPharmacology)
AR231453: GPR119 (agonist; GuideToPharmacology)
2-OLEOYL GLYCEROL: GPR119 (agonist; GuideToPharmacology)
LYSOPHOSPHATIDYLETHANOLAMINE: GPR119 (agonist; GuideToPharmacology)
COMPOUND 1 [PMID: 21273063]: GPR119 (agonist; GuideToPharmacology)
COMPOUND 3 [PMID: 21310611]: GPR119 (agonist; GuideToPharmacology)
(S)-N-OLEOYLTYROSINOL: GPR119 (agonist; GuideToPharmacology)
AS1535907: GPR119 (agonist; GuideToPharmacology)
1-OLEOYL GLYCEROL: GPR119 (agonist; GuideToPharmacology)
COMPOUND 20F [PMID: 21536438]: GPR119 (agonist; GuideToPharmacology)
SEA: GPR119 (agonist; GuideToPharmacology)
COMPOUND 3J [PMID: 21444206]: GPR119 (agonist; GuideToPharmacology)
COMPOUND 2 [PMID: 21939274]: GPR119 (agonist; GuideToPharmacology)
PSN375963: GPR119 (agonist; GuideToPharmacology)
COMPOUND 8G [PMID: 21444206]: GPR119 (agonist; GuideToPharmacology)
COMPOUND 23 [PMID: 21444206]: GPR119 (agonist; GuideToPharmacology)
COMPOUND 58 [PMID: 21273063]: GPR119 (agonist; GuideToPharmacology)
AS1269574: GPR119 (agonist; GuideToPharmacology)
LYSOPHOSPHATIDYLINOSITOL: GPR119 (agonist; GuideToPharmacology); GPR55 (agonist; GuideToPharmacology)
PALMIDROL: GPR119 (agonist; GuideToPharmacology); GPR55 (agonist; GuideToPharmacology)
